# Asprv1

Organism: Mus musculus
Source: miEAA, miRTarBase mature

microRNAs (3):
mmu-miR-743a-3p, mmu-miR-743b-3p, mmu-miR-871-3p
